# cellular response to amyloid-beta

Organism: Canis lupus familiaris
Source: Gene Ontology annotations
Aspect: biological process
Evidence codes: IEA electronic annotation

Any process that results in a change in state or activity of a cell (in terms of movement, secretion, enzyme production, gene expression, etc.) as a result of a amyloid-beta stimulus.

Genes annotated directly: involved in, IEA (16):
ADRB2, CACNA1A, CACNA2D1, CD36, EPHA4, FPR2, GJA1, GRM5, ITGA4, LGMN, NGFR, PRNP, PSEN1, SYK, TLR4, TREM2

Identifier: GO:1904646
Synonyms: cellular response to beta-amyloid
Parent terms: is a cellular response to nitrogen compound; is a cellular response to oxygen-containing compound; is a response to amyloid-beta
